Organism: Homo sapiens
Source: Human Phenotype Ontology gene annotations

Genes with this phenotype in their diseases (31):
- MORC2 (MORC family CW-type zinc finger 2): Charcot-Marie-Tooth disease axonal type 2Z (OMIM:616688, 2/4)
- TIA1 (TIA1 cytotoxic granule associated RNA binding protein): Distal myopathy, Welander type (ORPHA:603, very frequent)
- MPZ (myelin protein zero): Roussy-Lévy syndrome (ORPHA:3115, occasional)
- PDK3 (pyruvate dehydrogenase kinase 3): Charcot-Marie-Tooth disease X-linked dominant 6 (OMIM:300905, 5/8)
- TIMM8A (translocase of inner mitochondrial membrane 8A): deafness dystonia syndrome (OMIM:304700, 1/1)
- LDB3 (LIM domain binding 3): Late-onset distal myopathy, Markesbery-Griggs type (ORPHA:98912, frequent)
- PRX (periaxin): Charcot-Marie-Tooth disease type 4F (OMIM:614895)
- MPV17 (mitochondrial inner membrane protein MPV17): mitochondrial DNA depletion syndrome 6 (hepatocerebral type) (OMIM:256810, 3/3)
- DYSF (dysferlin): Distal myopathy with anterior tibial onset (ORPHA:178400, occasional); Miyoshi myopathy (ORPHA:45448)
- HINT1 (histidine triad nucleotide binding protein 1): Autosomal recessive axonal neuropathy with neuromyotonia (ORPHA:324442, occasional)
- CHRNA1 (cholinergic receptor nicotinic alpha 1 subunit): myasthenic syndrome, congenital, 1A, slow-channel (OMIM:601462, 1/4)
- KLHL9 (kelch like family member 9): KLHL9-related early-onset distal myopathy (ORPHA:399081, frequent)
- TRIM2 (tripartite motif containing 2): Charcot-Marie-Tooth disease type 2R (OMIM:615490, 1/1)
- SLC12A6 (solute carrier family 12 member 6): Charcot-Marie-Tooth disease, axonal, IIa 2II (OMIM:620068, 1/1)
- SQSTM1 (sequestosome 1): Distal myopathy, Welander type (ORPHA:603, very frequent)
- HNRNPA1 (heterogeneous nuclear ribonucleoprotein A1): HNRNPA1-related adult-onset distal myopathy (ORPHA:399086, frequent)
- KIF1A (kinesin family member 1A): neuropathy, hereditary sensory, type 2C (OMIM:614213, 1/3)
- JAG1 (jagged canonical Notch ligand 1): Charcot-Marie-Tooth disease, axonal, Type 2HH (OMIM:619574, 1/8)
- CAV3 (caveolin 3): distal myopathy Tateyama type (OMIM:614321, 1/1); Distal myopathy, Tateyama type (ORPHA:488650, frequent)
- RYR1 (ryanodine receptor 1): Moderate multiminicore disease with hand involvement (ORPHA:178145, frequent)
- VCP (valosin containing protein): Adult-onset distal myopathy due to VCP mutation (ORPHA:329478, frequent)
- FLNC (filamin C): FLNC-related handgrip and calf weakness-distal myopathy (ORPHA:63273, very frequent)
- SPTLC1 (serine palmitoyltransferase long chain base subunit 1): amyotrophic lateral sclerosis 27, juvenile (OMIM:620285, 1/1)
- HARS1 (histidyl-tRNA synthetase 1): Autosomal dominant Charcot-Marie-Tooth disease type 2W (ORPHA:488333, occasional)
- GTPBP2 (GTP binding protein 2): Jaberi-Elahi syndrome (OMIM:617988, 1/1)
- CHCHD10 (coiled-coil-helix-coiled-coil-helix domain containing 10): Lower motor neuron syndrome with late-adult onset (ORPHA:276435, occasional)
- GDAP1 (ganglioside induced differentiation associated protein 1): Autosomal recessive Charcot-Marie-Tooth disease with hoarseness (ORPHA:101097, frequent)
- PMP22 (peripheral myelin protein 22): Roussy-Lévy syndrome (ORPHA:3115, occasional)
- SVBP (small vasohibin binding protein): neurodevelopmental disorder with ataxia, hypotonia, and microcephaly (OMIM:618569, 1/8)
- NGLY1 (N-glycanase 1): congenital disorder of deglycosylation 1 (OMIM:615273, 1/2)
- HSPB3 (heat shock protein family B (small) member 3): neuronopathy, distal hereditary motor, type 2C (OMIM:613376, 1/2)

Phenotype: Intrinsic hand muscle atrophy
Atrophy of the intrinsic muscle groups of the hand, comprising the thenar and hypothenar muscles; the interossei muscles; and the lumbrical muscles.
Identifier: HP:0008954
Parent terms: is a Hand muscle atrophy
